RNASEH2B-related hereditary spastic paraplegia
Homo sapiens, Orphanet rare diseases and associated genes

Identifier: ORPHA:689234
Parent terms: is a Autosomal recessive pure spastic paraplegia

Associated genes (1):
- RNASEH2B (ribonuclease H2 subunit B): disease-causing germline mutation(s), PMID:38229641
